Gene set: Human adenovirus 18 DNA binding protein (gene: E2A)
Species: Homo sapiens
Database: Enrichr library Virus-Host PPI P-HIPSTer 2020
Set type: human proteins that interact, or are predicted to interact, with a virus or viral protein
Resource: http://phipster.org/

Genes (20):
APP BAG3 CDK2 CHERP CSNK2A1 CTNNB1 EP300 GRB2 NPM1 SFN SRC STAT1 UBC UBD YWHAB YWHAE YWHAG YWHAH YWHAQ YWHAZ
